Organism: Rattus norvegicus
Source: Rat Genome Database, Mammalian Phenotype annotations

Genes whose perturbation gives this phenotype (1):
- Cit (citron rho-interacting serine/threonine kinase): PMID:11932363

Phenotype: binucleate
two nuclei present per cell body when one is expected; often due to failed cytokinesis
Identifier: MP:0003708
Parent terms: is a increased cell nucleus count
